Organism: Homo sapiens
Source: DGIdb

Targets (5):
- CASP1 (caspase 1): inhibitor; GuideToPharmacology
- CASP3 (caspase 3): inhibitor; GuideToPharmacology
- CASP4 (caspase 4): inhibitor; GuideToPharmacology
- CASP5 (caspase 5): inhibitor; GuideToPharmacology
- CASP7 (caspase 7): inhibitor; GuideToPharmacology

Compound: M826
